Organism: Homo sapiens
Source: Harmonizome dataset Klijn et al., Nat. Biotechnol., 2015 Cell Line Gene Expression Profiles
Set type: cell line
Association: gene-cell line associations by differential expression of gene across cell lines
Measurement: gene expression by RNA-seq

High expression (783):
CDK18, DENND5B, POLD4, LOC286190, KCND1, TCIRG1, SBSPON, C4B, C4B_2, WDR25, C4A, SHISA4, SPEG, SPPL2A, WHR1, KMT5B, CCDC7, LACTB2, ANKRD13D, PYGM, CLCF1, DIP2C, ABHD4, CLUL1, HSD17B6,
EPHX1, RIT1, RPS6KB2, ABCC10, CORO1B, ZBTB18, TRAM1, ABHD12, KATNAL1, PPP1CA, WFS1, NDUFS8, ZBTB22, ZFAND3, INF2, IRAG1, ARHGEF17, ADD1, CAP2, KIAA0232, WDR37, SKIC2, LOC100287837, ATXN1, FTL,
LMOD1, HACD1, PITPNM1, CAPZB, ANKRD52, SLC4A2, SSH3, CORO6, BTN2A1, TCEA2, TRIM54, NAALAD2, LEMD2, TLCD4-RWDD3, C2, VAMP5, NOL4L, C1orf198, OPTN, TRPC4AP, TMEM134, TLCD4, H2BC4, CARNS1, THRA,
RASSF4, AHDC1, EIF4G3, ASPNAT, CD14, DSTN, HTT, GALNT1, AKR1C3, FBLIM1, RAD9A, CTTN, GINM1, GSTA4, G6PD, SFXN5, ALDH3B1, PLXND1, PLXDC1, TFE3, ARL8A, MYL9, NQO1, CFAP221, BCL9L,
PAPLN, RDX, CTIF, CNN1, SLC12A8, SPACA6, AIP, ACTA2, TAB2, PEX14, NDUFV1, TMEM151A, SPATA20, MFGE8, TSPAN7, KLHDC8B, UTRN, DYNLRB1, BEGAIN, DNAAF9, S100A3, TMEM120A, FOXP4, WNT2B, MYRF,
PFKP, SLC39A1, ZBTB34, PPP6R3, LAMB1, RNF4, RNF115, NINJ1, LIMK1, BMP1, PSKH1, HABP4, BEX3, TSHZ1, WDR44, PPFIA1, BTBD9, RING1, SULT1A2, CDC73, MAP3K2, DXO, WDR1, PHLDB1, SLC66A1,
SEC23A, IGHMBP2, LAMA5, NACC2, SPARCL1, IDUA, MYLK3, CLCN6, FZD2, PC, EHD2, SLC26A1, PEX3, ZBTB41, ZNF281, AKIP1, SPON2, SERPINB6, RAB18, PLA2G4C, ARPC5, MAGED1, ZBED6, BAG6, ROCK2,
GSTP1, TAX1BP3, MIR4743, GPN2, COL18A1, TBC1D13, SNTB2, CACNA1H, POR, SPSB1, TUBB2A, YME1L1, DIPK1A, FZD6, ANKRD9, GDPD5, LRP1, COL4A4, WBP2, CUL7, MAN2B2, LRP5, LYRM9, CFL2, FADD,
RMDN2, EXOC2, DNM3, GSTM4, BFSP1, MEIS2, HFE, COL5A2, ZNF503, PBXIP1, NICOL1, SSC5D, LOC100506870, FLOT1, DHDDS, LINC00963, IFI27L2, XPR1, DHX16, C1orf53, RXRB, MATN2, COL12A1, L3HYPDH, C11orf24,
KIF13A, TPCN2, SLC17A5, GSTM1, MMP24, LARP4B, MAPKAPK2, TSPAN10, STX12, HPD, PLCD4, JAZF1, SLC22A23, FLNC, TSC22D2, ZBTB4, C1S, TRAPPC1, SNX33, RNPEP, P2RX5-TAX1BP3, ERCC2, IGF2R, ZBTB7B, GALE,
ZNF618, TBCE, WDR26, LIMS2, PGD, MMRN2, CCDC80, PLBD2, HIF1A, CHD3, ZFYVE1, PTCHD3P1, GABARAPL1, TPD52L1, NCKAP5L, PTGR1, QPRT, DMPK, PPIC, IFI27L1, GPC1, TALDO1, TIAM2, SRXN1, LRRC17,
SELENBP1, SLC41A1, CFB, MIR4641, STAM, UBR4, MIR4691, HOXA5, SLC25A18, L3MBTL3, SERINC3, VAMP3, STK38, DNAJB4, ETFB, HOXC6, CDK2AP2, TNS2, EDARADD, GSTM2, BIN1, KLC4, ILRUN, VPS18, ARHGAP21,
ENO3, GOLGA3, PLEKHM2, PIK3R1, MTSS2, NHERF1, TPST2, CRELD1, ST3GAL2, FBH1, INPPL1, IQSEC2, MPPE1, ZCCHC24, DDR1, IVNS1ABP, ATP13A2, RPS6KC1, SPTAN1, BCAR1, NFKBIL1, CCDC102B, YIPF3, SGMS1, FBXO44,
LTO1, SERPINB9, ABCC1, KIF5B, CD151, SORT1, ATF6B, AP5S1, DPP3, MIR1915HG, SULT1A1, CAMSAP2, YWHAEP1, GSR, ATP2B4, ACBD3, KDM5B, CSNK1D, TBCEL, BABAM2, B3GNT1, NECAB3, DSTYK, PITPNM3, MBTPS1,
ATP7A, TPSG1, PNPLA2, PXDC1, KCTD20, TADA2B, CTSA, ZFX, TP53INP2, CAMK2A, BMF, NECAP2, LACTB, BPHL, HTR2B, DDAH2, MTHFR, TMEM63B, UBE4B, EEIG1, CDC123, SEC61A2, SIDT2, AP2A1, CTBP1-AS,
ARCN1, MUL1, TBC1D22B, TMEM106B, PLPP1, CTBP1, CHFR, MDGA1, NCSTN, ALPK3, CUL2, RIOK3, RHOC, SNTA1, PTPN21, TRIM6-TRIM34, TMEM222, KLHL20, KCNK7, STX18, MAFG, FLCN, TAGLN, WASHC2C, CERS2,
INO80C, DNAJC22, NRSN2, SAMD8, DAB2, GPATCH3, LOC100131347, H6PD, JAKMIP3, PLD3, SKIDA1, SH3TC1, PRDX6, LOC100289097, SLC39A7, CXCR5, NECTIN2, NATD1, COA6, CASK, MTCH1, ASAP3, TM9SF4, HLA-E, SH3GLB1,
TTLL7, MROH1, ITSN1, MSRB2, FOXO6, STXBP5-AS1, MANBAL, SZRD1, MAP3K9, MN1, TBC1D19, APH1B, OTUD7B, CTSD, MYL6, TKT, ACOT9, SLC9A1, STXBP5, PPME1, KTN1, MR1, MYL12A, STPG1, OSGIN1,
TRIM6, LASP1, TSKU, ARHGEF40, PARD3, FSTL3, BIRC6, PRICKLE2, DNM1, NBEAL1, GASK1B, NPPA-AS1, SP140L, PINK1, SH3BP5, MXRA7, LPIN3, STRADB, SGK2, SNX12, FBXO2, ZNF467, HDIP1, GPKOW, MRNIP,
TXNRD1, WBP1L, STAT4, SLC26A11, CABP7, SLC25A44, SIK2, BTN3A3, LOC100507002, GTF2H4, CUL5, LYPLA2, PHLPP2, TM2D1, PITPNM2, IPO9, GCLC, PEX19, MARCHF8, TRIM16L, TMEM50A, KIAA0319L, FUCA2, HIF1A-AS2, EDEM2,
KCNH2, C6orf89, MPZ, CEMIP2, TMEM9, KDM2A, GBA1, KIAA0513, SNF8, CCS, KPNA6, WASF2, UGDH, AAMDC, PSAP, LBH, TRAM2, ADGRA2, DEPP1, AQP11, VAPA, SRC, CHMP4B, HIVEP2, DDR2,
H2BC5, EHMT2, SMG5, SLC25A1, ARSA, ZNF532, GRK2, CSF1, UGP2, PHEX, HSPB1, FBXL9P, TMEM263, ACADS, ANKDD1A, NFE2, CHD6, MDH1, ANKRD34A, VWA7, MEGF9, GBA1LP, CDC42BPB, ZNF436, VTA1,
TRAFD1, WAC, FMO5, ABCF1, RPS6KA3, MPZL1, SH3BP2, HDLBP, ZDHHC7, CRISPLD2, SERINC1, SLC2A12, UBR2, FABP3, UPB1, ZNF595, CTNS, SYNPO, ITGAV, NIT1, NAIF1, BCLAF3, TMEM129, TPRN, LEPROT,
ECHDC2, CYSTM1, AP2A2, TP53I3, MYL12B, ZNF219, MCAM, FXR2, STBD1, TBC1D20, CPQ, CD99, DENND2B, ZNF702P, ASAP1, ALG10, PKD2, GRINA, RAB13, SOAT1, UNC13D, ADCY10, PELI3, NPTXR, NEU1,
COMMD7, GLS, PHF1, RAB1B, YIPF4, NODAL, PEA15, PIGS, PLEKHA6, ARHGEF12, SLC35B2, LOC100510710, CMTR1, HEXIM1, HCFC1R1, MTFR1L, GBP1, TOM1L2, KCTD10, MAP2K4, KIDINS220, MOV10, MRPL21, SERPINH1, TLCD5,
NUMBL, NEK7, COL5A1, MIR3615, HAPLN3, PGRMC1, CDHR5, IQCN, AKAP13, BPNT1, TMEM175, TWSG1, PLCE1, SRP14, MIGA1, RNASEK, TGFB2, SLC2A6, LARP6, FBXO30, DTWD2, PDLIM7, PLCD3, LUZP1, LATS2,
LOC100506518, MAPRE3, COPB1, ZKSCAN3, VLDLR, FLNA, KDELR1, MSX1, AMN1, SLC75A1, STAT1, SEMA4F, NPR3, ELOVL5, SLC30A1, SLC16A4, FBXO9, TRIM38, PCGF3, CACNB3, TECPR2, VTN, TCN2, ABCC2, ACOT8,
PLA2G15, KTN1-AS1, ARMCX6, DOK4, FBXO42, OPLAH, ARID5B, VPS52, CALD1, PITRM1, RRP36, PHF13, PPP1R18, SAMD11, MAPK14, CLIP4, USP9X, SGCB, FAM47E-STBD1, GLMP, ZNF407, FAM171A2, SCAND1, STX6, ACBD5,
PDZK1, KCTD21-AS1, OBSL1, PITRM1-AS1, PPP1R11, TGFB1, VWA1, COPZ2, ARHGAP44, AFF4, POTEKP, MICU1, PBLD, LINC02901, LOC100505716, EHBP1, DYSF, AP1M1, PBX2, TP53BP1, AHNAK, RGS5, FERMT2, AHI1, FECH,
LOC100128077, CASTOR1, TRNAU1AP, LOC642852, PSEN2, XKR8, CTHRC1, FTH1, SLC2A5, COPA, MRC2, WTIP, TBC1D25, HEBP2, PHYH, CFAP184, VSIG10L, RHOBTB3, NLRX1, QDPR, DCAF6, SVBP, RAB29, COL11A2, TMEM245,
SHC1, ATP6V0D1, PFKFB3, MINDY3, ME1, PLCXD1, NBPF14, LPP, FAM20B, MMP15, CNN3, SLC4A9, GALK1, LOC100130987, MARCHF2, ERCC6, CHM, MTCL1, LIX1L, ITGA5, TMCO4, GYG2, ASXL1, SEC24A, UPF2,
WDR13, CCDC85C, CDON, CTSF, PIP4P2, SYT15, RFTN2, ZNF335

Low expression (792):
AXIN1, SMG1P3, CCNJ, FNDC8, CFAP43, TSPAN31, FBXO45, XPNPEP3, API5, SNORA10, MCPH1, ARHGAP11B, THUMPD1, PTP4A1, WDR53, RPL24, ENTPD1-AS1, PIGW, ALKBH3, LOC100287015, ATG13, POLR1E, SNORA69, ASCC3, TFAP4,
NCBP2AS2, RPS2, ATRIP, DGKZ, CCP110, ZNF785, PTPN18, RPL35A, RFC4, AMBRA1, IL23A, RRN3, PAQR4, CEP83, ABCE1, DNAJA3, LOC100288637, RPL18A, NOLC1, ZGRF1, IKZF5, SNORD43, BUB3, PEX16, SCARNA10,
DNAJC9-AS1, DNAJC19, RNF168, PARP11, DCTPP1, SNHG19, RPL3, RAD51C, PCDHB14, RPL36, CMSS1, PINX1, GLIDR, TNFRSF13C, ADAM1A, RPS15A, ZDHHC6, PCNP, RSL1D1, TOMM70, PKMYT1, TWNK, PARP8, DYNLL2, HIRIP3,
AGPAT5, ILF3-DT, FANCG, MTHFD2, IPO7, FRMD3, KCTD6, SNORD139, NR2C2AP, CCNB3, FEM1A, PPIH, ENTPD1, UTP18, UNC13A, ULBP3, TRA2B, GPAM, LCT, GRIK5, PHF5A, RAB36, MND1, F12, MREG,
ZBTB11-AS1, RUVBL1, ERI2, POGLUT1, DUSP7, SEC14L1P1, KIF9, SRSF1, H3-3B, RBMX, ZNF263, USP7, PAICS, PA2G4, DKC1, BBS5, RPS3A, UBA52, MCMBP, FBXL19-AS1, AMD1, ZWILCH, NUP160, AKAP1, SNORD19,
TFR2, UQCC4, NOA1, PRKAR1B, AK9, ZNF121, POLR2H, MRPL1, EIF3C, TMEM186, MAP3K5, GTPBP3, PAK1, SNORA63, HMGB2, LRRC8C, PTMA, FKBP4, PDCL3P4, SHQ1, BRCA1, RPS6KB1, TRMT10C, PTRH2, THAP9-AS1,
SNORD50B, RNU7-1, PDK2, C2orf69, ANKRD28, RABL2B, GCDH, LINC00987, MYB, CHST5, PHB2, SNHG16, RPS15, AIRIM, CENPU, KIF22, MAP6D1, TTC17, PNPT1, UBE2I, COX11, UBA5, RPL9, SLCO4A1-AS1, MIR1279,
EXOSC5, SFR1, PPP1R2B, MARCHF9, OGFRP1, RPSA, SLC4A5, SNORA17B, CSTF3, MGC16142, RBM26-AS1, RPL41, SEMA4D, EXOSC9, GINS2, KIAA1143, HARBI1, ASF1B, MIR4721, SRSF7, OPA1, ATF4, TMA16, NDE1, MTBP,
BDH1, RPL10, EIF2B5, LSG1, POLD3, GMDS, RNASEH2A, NPIPB3, WDR36, XRCC2, TREX2, RAB8A, INPP4B, BLM, OCIAD2, MAD2L1, FREY1, MIR1244-1, TUFM, PPAT, TFCP2, POC1A, RPS3, UHRF2, EXOSC2,
EARS2, LINC01530, NR3C2, TBCCD1, SNHG8, RPL22L1, SENP5, TMTC2, RFC5, DRC9, XPOT, SNORD1A, RPL35, PMM2, CWF19L1, ICAM3, PRPF4, SNORD80, CLCN2, KHDRBS3, LOC100507424, EEF2KMT, CD27, SLC30A9, LRFN4,
KANK3, SCLY, MIS18A, POLD2, FBL, DESI1, POLE3, CD27-AS1, BEND3, SACK1E, CEBPG, MMS22L, NIFK, NIFK-AS1, CELF5, TAMM41, CHAF1A, SNORD36A, NFATC2IP, LINC00938, PA2G4P4, SNHG1, SIGMAR1, NCAPH2, NDUFA6,
KIF11, COA5, CDK4, CDCA5, GINS4, SNORD96A, H2AC20, IQCK, BIRC5, RNF135, LOC730257, GGA1, MRPS23, FAM86C1P, RANBP17, COQ2, NOX1, NOXO1, APTX, TOMM5, RPS9, TBL1X, LOC100288842, MED21, RXYLT1,
MIR4793, RASL11B, SNORA64, FAM86EP, CHCHD4, RPLP0, MAGOHB, GRPEL2, NPIPB11, MRM2, WDR90, SPAG17, WDR43, MRRF, SGO1, PGCKA1, SNORA26, DOC2A, LCMT1, ZNF557, PLXNC1, RPS28, PRH1, SNORD14B, IMMP2L,
RAD1, GLUD1, DBF4, LRTM3, MKS1, DARS1, SNORA53, RFT1, MIR4700, MRPS25, CYP27B1, AP1AR, SUGP1, PALB2, IPO8, RNPS1, NETO2, CRY2, SLC25A15, NEIL2, ZFP62, MOB3B, RPL14, SMNDC1, CEP44,
PPID, NSMCE1, MORF4L2-AS1, KIF24, ANGPT2, MFAP3L, UNG, KRI1, ZCCHC7, C4orf46, BRIX1, NECAP1, CGGBP1, ACSM3, POLR3K, LOC728715, SNORD42B, SCLT1, ZNF101, RPL36A, WDHD1, SMC4, HNRNPA1L2, NOP16, ZC3H8,
SNHG5, KIF15, CALHM2, ACER2, RMI2, PPA1, LSM7, AP3M2, SNORA62, LOC143188, EIF3CL, TRIP13, ZNF518A, GAPDHS, PDSS2, FIGNL1, FAHD1, RAN, SLC7A5P2, CDC45, TRIM65, CDCA8, DANCR, SNORD83B, GGCT,
MTMR4, CENPH, CENPC, SMIM19, NPM1, LOC100287042, PACRGL, ZNF26, FAM86DP, IMPDH2, PLGRKT, CDC25A, GLDC, ZNF747, NOC3L, HNRNPAB, OGA, EIF3L, PLK4, SYCE2, TTLL12, LSM4, CHRM4, C19orf48P, HSD17B12,
ENOPH1, SLCO4A1, SNORA24, TMED6, MIR4258, RFC3, PCBP1-AS1, SIPA1L1, TRIM25, FAM86HP, ZNG1A, NDUFB10, NPIPB5, RPS8, ALG3, SFXN2, NAA15, SNORD22, IMP3, MCM7, INPP5B, TRMT1, ADAM22, C19orf44, TIMM44,
BRICD5, MRPS17, MIR548D1, HELLS, SNORD30, ARL6, PPRC1, HAUS7, KLHL42, DDIAS, INTS13, ARHGAP19, ZNF554, EEFSEC, SNORD81, LSMEM2, MARCHF1, RPP30, PRIMPOL, ALOXE3, RTL6, SSRP1, TCTN3, DNAH11, ANP32B,
ANP32AP1, MRPL3, RRP12, RAD51, KXD1, LIG1, TUBE1, TSEN2, NAF1, NDUFAB1, DDX12P, QARS, NOP58, EIF5A2, SLC11A1, GSTO2, GNL3, HMGXB4, RPS6, B3GALT4, WDR3, FLJ21408, NOL8, SNRNP40, OXNAD1,
SRSF3, HNRNPA2B1, C2CD5, EXT2, RPL23AP53, LSM5, ABHD5, LOC220729, ACKR2, FARSA, MIR621, UTP3, MCAT, TXNDC12, SEPTIN7P2, PAXIP1-AS2, RPL32, RECK, NCAPH, PTGDR2, ITGB3BP, TXLNG, QTRT2, NEMP1, RCL1,
SLC25A28, FGFBP3, GRAMD2A, RPL13A, EXOSC3, FBXW7, CCNA2, GTF2IRD2P1, MIP, REM2, RGMB-AS1, SH3PXD2A, KIAA0040, NGDN, KIF2C, SS18L2, RPS24, ECSIT, USP39, RPS6KA2, GNG13, PDCD11, MCM5, UBIAD1, ZNF768,
ZSCAN32, DTL, RPL6, ORC1, RAD51AP1, EXOSC8, MUC3B, STIL, CGAS, TTI2, GAR1, CPS1, DNAJB11, RAP1GDS1, UMPS, RPL18, ZBED4, GLUD2, CKAP2L, MBNL3, SIRAL2, NOMO3, EBNA1BP2, RPL37, CYB5D1,
C12orf60, H2AZ1, SNORD2, USP1, NUCLEOLIN, POC1B, TAF5, KREMEN2, ZNF689, PRR14, MIR4453HG, EIF4E, ZBTB11, BCL7C, GEN1, SCFD2, SNORD60, ZNF519, TIPIN, UBP1, RPS4X, PAPOLG, LOC646719, RPL29, ST6GAL1,
RORA, LOC648771, ZRANB3, ZNF367, SNORD65, C10orf95-AS1, MZT1, DEPDC1B, TPI1, RRP9, C17orf58, KNOP1, ARL9, LSM6, MOSMO, CDKN2AIP, LOC100505932, MUTYH, CYB5R4, MSI2, FOXM1, PRIM2, POLR1B, RPP14, CENPM,
TPTE2P5, CDCA7L, SNORD28, INO80E, SURF2, ATP6V0A2, DDIT4, RMI1, PLIN5, LOC100508408, RPL34, NCAPD2, TBCK, SMIM7, ZNF254, COQ7, RPS5, FANCD2, SNORD26, C2orf92, ARHGAP1, RPL28, HNRNPL, FGFR1OP2, C3orf49,
FUS, CNOT10, CFAP157, SRFBP1, MCTS2, DNAJC9, SNORA4, SNORA70, SPICE1, SP4, B3GNT9, SYNCRIP, BTAF1, ARMC10, TRNT1, NUP107, RPL12, GART, LRRCC1, SNRNP25, SNORD38B, RNF40, NECTIN1, TRABD, NUP50,
SLC25A19, ZNF664, FBXO48, PRIM1, ENKD1, SNORD25, RPL10A, POLB, ZNF589, SLC25A37, YTHDC1, PAM16, TICRR, STMN3, NUP155, KCNAB1, MIR3614, ERI1, BRD1, HYAL3, ECE2, DDX39A, GSPT1, TMEM161A, HNRNPD,
EEF1AKMT2, ZBTB24, STN1, ZNF561, TRIM24, NASP, CFAP96, ALG1L2, MARS2, SNORD29, EXOC3-AS1, SLC35E1, PARL, ORC3, AUNIP, THUMPD2, RPS19, PRPF38A, METTL2A, DUS3L, TOMM22, MPHOSPH10, SLC5A4, THAP5, MANEAL,
DBR1, ARRDC3, HNRNPM, SNORD21, DSCC1, LOC81691, POLR2F, LOC100130331, RPL23AP82, ETNK1, SNORD31, LIN52, CDCA3, PLCL2, SLC35C1, XPO1, CCDC66, POLA1, MCM3, SNHG3, HMMR, FASTKD3, PPAN, NFKBIZ, PBDC1,
LRR1, ESCO2, NUBP2, FARSB, RPS13, BAIAP3, TNKS, MRPL58, HAUS8, MRPS2, EIF3D, CENPA, NHP2, RPS10P7, MAPKAPK5, FANCD2OS, PAXIP1, ZNF200, PDS5A, LOC100506248, DCLRE1A, MED26, SLF2, SLC10A5, MAGEF1,
ITGAL, ASNSD1, PPAN-P2RY11, METTL1, SERPINI1, RABGGTB, CFAP53, NCBP2, ZNF654, MPHOSPH6, FAR1, HNRNPA1, ZNF430, TRMT10B, OTUD4, LOC100129361, FAM86B3P

Set: SNU-475
